tricuspid atresia
Homo sapiens, Rat Genome Database disease ontology annotations

A tricuspid valve disease characterized by a missing or abnormally developed tricuspid heart value at birth.

Identifier: DOID:0080169
Synonyms: Absent Right Atrioventricular Connection; tricuspid atresias; Tricuspid Valve Atresia; tricuspid valve atresias
Parent terms: is a tricuspid valve disease; is a congenital heart disease
Evidence codes: IAGP association of genotype and phenotype; ISO sequence orthology; ISS sequence or structural similarity

Genes annotated directly (3):
- LRP1 (LDL receptor related protein 1): IAGP from ClinVar PMID:25741868
- ZFPM2 (zinc finger protein, FOG family member 2): ISO PMID:10888889; ISS from MouseDO
- TGFB3 (transforming growth factor beta 3): IAGP from ClinVar PMID:25741868
